Organism: Homo sapiens
Source: Enrichr library DSigDB
Set type: genes related to a drug: targets, kinase assay hits, perturbation signatures and literature links
Resource: http://tanlab.ucdenver.edu/DSigDB/DSigDBv1.0/

Genes (96):
ABCA1 ACKR5 ASRGL1 ATP1A3 ATP1B1 ATP4A ATP8A2 BAZ2B BBS9 BCL2 BCL2L1 BMP2 CASP3 CDCA7L CDKN2A CDT1 CEACAM1 CFB CSF2 CSH1 CYLD CYP1A2 CYP2C19 CYP2C8 CYP2C9
CYP2D6 CYP3A4 CYREN DDR2 DENND2B DHFR EGFR EIF4H EPHB2 ESR1 ESR2 F2RL1 F9 GRK2 GSTO1 HBB HPD HSP90AA1 HSP90AB1 IGFBP1 IGLL2P IL6 INS IRF1 IRF6
KSR1 LDHA LIF LNPEP MAPK3 MCL1 MMP2 MMP9 MPO MTR MYC NR3C1 OPTN PABPC1 PHETA1 PLA2G7 PLAU PLXNA3 POLB PPP1CA PRDX2 PRF1 PTH PTPN7 RB1CC1
RERE RHO RNASEH2A SDCBP SERPINB2 SERPINF2 SLC25A20 SLC7A1 SLC9A6 SNRPB SOD1 ST8 STX1A STX2 SUMF2 TNF TP53 TRAPPC9 TRPV6 TUBE1 VEGFA

Gene set: tetracycline BOSS
